Organism: Mus musculus
Source: MSigDB 2026.2.Mm, Mammalian Phenotype Ontology

Members (5):
Mvp Trappc9 Tlcd3b Taok2 Gdpd3

Gene set: MP_DECREASED_PRIMARY_MOTOR_CORTEX_SIZE
reduced size of the part of the cerebral cortex that receives projections from the motor thalamus and which projects to motor neurons in the brainstem and spinal cord
Exact source: MP:0012450
